Set: Cobblestone Lissencephaly
Species: Homo sapiens
Database: Enrichr library DisGeNET
Set type: genes associated with a disease
Resource: https://www.disgenet.org

Genes (14):
ADGRG1 DAG1 LAMB1 POMGNT2 POMT1 POMGNT1 FKRP CRPPA B3GALNT2 RXYLT1 POMT2 B4GAT1 FKTN LARGE1
